Organism: Homo sapiens
Source: Harmonizome dataset GWAS Catalog SNP-Phenotype Associations
Set type: phenotype
Association: gene-phenotype associations by manual GWAS curation
Measurement: genetic association by data aggregation from genome-wide association and other genetic association studies

Genes (12):
- COLEC10 (collectin subfamily member 10)
- CCDC170 (coiled-coil domain containing 170)
- ESR1 (estrogen receptor 1)
- SEM1 (SEM1 26S proteasome subunit)
- TNFRSF11A (TNF receptor superfamily member 11a)
- CRHR1 (corticotropin releasing hormone receptor 1)
- SP7 (Sp7 transcription factor)
- SPTBN1 (spectrin beta, non-erythrocytic 1)
- LRP5 (LDL receptor related protein 5)
- TSBP1 (testis expressed basic protein 1)
- HDAC5 (histone deacetylase 5)
- LOC344382 (serine/threonine kinase receptor associated protein pseudogene)

Gene set: Bone mineral density (spine)
disease cluster belonging to disease group metabolic (Genetic Association Database)
Link: https://www.ebi.ac.uk/gwas/search?query=Bone mineral density (spine)
